GO term: recombinase activator activity
Species: Bos taurus
Database: Gene Ontology annotations
Description: Binds to and increases the activity of a recombinase.
Identifier: GO:0120230
Parent terms: is a enzyme activator activity
Aspect: molecular function
Evidence codes: IBA biological aspect of ancestor

Genes annotated directly (1):
- PSMC3IP (PSMC3 interacting protein): enables, IBA
